ZNF200 (zinc finger protein 200)
Homo sapiens, ChEA3 tissue library, upper GI

Content: genes co-expressed with the factor in samples of this tissue

Co-expressed genes (300):
KRT18P4, RP11-6B6.3, MS4A6A, CYP7A1, RP11-849F2.10, LIPJ, RPL21P126, MTND5P29, MTCYBP19, TRIM22, RPL12P26, BANF1P3, RP11-972K6.1, RP11-1217F2.9, ELOA3BP, RP11-473O4.1, CFL1P5, FKBP4P6, RAB43P1, RP11-760D2.13, RP4-740C4.5, AP000797.2, RP5-972B16.2, PTPRJ, RP5-1119A7.11,
YME1L1P1, DYNLL1P3, RP11-261C10.8, BDH2P1, AP000654.5, FAM135B, DNAJC19P9, CTAGE9, ASIP, VDAC1P4, OPN1SW, IGHV3-13, PGAM4, GPR183, AC026271.5, TRAF1, WDFY4, HSFX2, DNAH10OS, RP11-320L11.2, FOLR2, LILRB1, YWHAZP3, MAF, CSF1R,
MT1JP, PCDHGC5, LAIR1, RP11-844G16.1, LILRB4, CREM, NRROS, F13A1, ATP8B4, FZD9, USP44, MYO1F, HOXD1, DOK2, PNRC2P1, RP11-64B16.2, CTD-2192J16.24, MS4A7, UBBP5, SUDS3P1, LILRA4, RP3-522P13.1, ADGRG5, KRT8P39, CD4,
INSRR, RIT2, TYROBP, CHIA, RPS2P48, RP11-240E2.2, ARRB2, RNASE6, MS4A4A, UBE2Q2P6, ZNF124, LYVE1, TMEM106A, HPGDS, AF111168.1, SRGN, BAGE2, ZNF322P1, TNFRSF1B, EEF1GP1, DMRTC2, TMEM120B, HRCT1, ARPC3P1, RP11-302B13.5,
RP11-231C18.3, CSNK2A3, RP11-544O24.2, FPR1, DAB2, POLRMTP1, FYB1, RPL5P1, RP3-354N19.3, SLC1A7, FCER1G, RP11-534L20.4, SLC43A2, C1QC, AC073657.1, ZNF490, OTULINL, LILRB2, CPT1C, IL10RA, RP11-1074O12.1, RANBP17, CD300LB, TM2D1, PLAAT5,
AC002429.5, C1QB, RP11-760D2.7, CTD-2224J9.4, CXCR4, TNFSF12-TNFSF13, MTCO3P22, GIMAP1, NXPH3, SIGLEC7, SMCO3, RTL1, FGD2, WIPF1, KLHDC7B, CDON, SERPINB9, MYH7B, CD86, AIF1, LTC4S, FAM153B, GP5, HSPH1, NBPF25P,
RNASE1, FBXL14, RGS18, INPP5D, CLEC4G, HEYL, HCST, ABCC9, TFEC, SPATA25, AC009065.1, RP11-101O6.2, ADAP2, GADD45B, RP11-157G21.2, RPSAP46, RP11-386M24.1, AC008759.1, TBC1D3P2, AGTR1, PLD4, SPNS3, SGK3, FOXD3, DENND5B,
ZBTB37, RP11-548K12.2, APOBEC3D, SPATA6L, MEFV, WAS, TNF, C1QA, MRC1, RPS12P28, MOSPD2, NCKAP1L, RPL21P110, RNF157, TMBIM4, BMPER, COX20P1, IL31RA, CTXND1, FTO, PARVG, NAT1, MBTPS2, AL135791.1, SYS1-DBNDD2,
FMNL1, RPL6P29, CCDC30, RP11-204K16.1, AL354828.1, RNF144B, SGK1, OR5BE1P, RGS16, HLA-DPB2, FRY, LDB3, TNFSF13B, PLEK, MCUR1, CCR5, AC006960.5, RPS7P13, KB-1980E6.2, MX2, GALNT16, RP11-368M16.6, CCDC169, CTC-563A5.4, P2RY13,
PFKFB4, CD33, SUMO2P16, GPR82, HHEX, HLA-DMB, SMARCD3, AP4S1, RPL7P9, CXorf65, CST3, RP1-206D15.5, CYSLTR1, AC025335.1, TSNAX-DISC1, PIP5K1P1, VSIG4, HNRNPA1P72, RP11-509M23.1, CRACR2A, SCB-64M4.1, BTK, GYG2P1, AIMP1P1, C5AR2,
RASGRF2, NEDD8-MDP1, HSPA8P14, ARHGAP25, ZNF385C, CASP1, COL25A1, PLEKHO1, AC156455.2, FCGR1A, IL4I1, CDKL5, FBXO38, LRRC31, MS4A5, GGTLC2, GSAP, HLA-DQA1, RP11-169L17.3, TPRXL, SKIC8, SERTAD1, HLA-DMA, ENSAP2, WDPCP,
TTC7B, CTD-2290C23.2, PER2, SNX20, CCR1, RP11-129B9.1, MTCO1P42, RP11-44N17.2, MAP2K4, ZFYVE9P1, SMG1P7, PPP5D1P, RP11-288E14.2, FAM241A, ING1, CD36, PCDHA4, RPL4P5, MRPS36P1, PGLS, TMEM212, SFT2D2, ASB11, ADCY2, AL023875.1
